20161705-Table3
Homo sapiens, Harmonizome dataset GeneSigDB Published Gene Signatures

Study: PMID:20161705
Link: http://genesigdb.org/genesigdb/signaturedetail.jsp?signatureId=20161705-Table3
Set type: PubMedID
Association: gene-PubMedID associations by PubMedID of publication reporting gene signature
Measurement: association by data aggregation

Genes (17):
ADGRA2 ADGRD1 CCR2 CCR7 CMKLR2 CXCR4 EDNRA F2RL1 FFAR1 FZD5 GCGR GLP1R GPR108 GPR135 GPR146 SSTR3 TBXA2R
